Organism: Homo sapiens
Source: Harmonizome dataset GeneRIF Biological Term Annotations
Set type: biological term
Association: gene-biological term associations from literature-supported statements describing functions of genes
Measurement: association by literature curation

Genes (44):
MCOLN1 DDAH2 SNCA SCN4A KCNK1 DPP6 KCNK9 RYR3 CAV1 C2CD4A UCP3 TMBIM6 SLC6A1 TIMP2 PTGDS ICAM1 UCP2 SLC5A8 KCNQ1 TEK VEGFA ROBO4 NGF TGFB1 FGF23
CTSB PAK1 SLIT2 TRPC1 ANGPT2 SLC2A1 TRPC6 SLC5A1 SLC4A1 ADORA2B FGG CALHM1 CACNA1S ANGPT1 F3 RYR2 C4A ABCB6 PSEN1

Gene list: leak
